Organism: Homo sapiens
Source: Enrichr library Rummagene transcription factors
Set type: gene sets mined from supplementary tables of open-access papers
Resource: https://rummagene.com/

Genes (448):
TMA7, MARCKSL1, KPNB1, KPNA6, CCDC122, HNRNPL, ZCCHC10, PPP2R3C, RTN4, NUCKS1, SALL2, CD164, RBM7, FAM229B, MLX, CYCS, ESF1, GNG5, CDC42, CYP20A1, LPXN, MPRIP, RPL5, PSMC3, ERGIC2,
ACBD7, CKS2, TBL1XR1, TIPIN, VTI1A, SALL4, ALDH3A2, HNRNPU, PAK4, NSMCE2, ATXN7L1, SLC2A1, MRPL11, STAT3, NUDT21, TCEAL7, EIF4H, BUB3, RSRC1, PCDH1, TMA7B, CRELD1, TNFRSF1A, SND1, HSP90AB1,
GNG10, ZNF561, DMAC2L, NACC1, MAT2B, BIRC5, NIP7, TSLIG1, ITCH, CREM, ARL6IP5, H2AZ1, ZNF266, COX7A2P2, ZRANB2, AIFM2, PRPSAP1, SGTA, TRIM61, SRP54, PBDC1, DDX5, RPS2, NCAPD2, H2BC5,
RPL36AL, NAA16, PEPD, ZFYVE16, SKP2, TBP, FLNA, SMARCA1, DDX54, MIS18A, OAZ2, GUCA1ANB-GUCA1A, GRB2, HNRNPUL1, TAF15, PCLAF, STK4, EIF3L, CDKN3, PPP2CB, TAGLN2, DPAGT1, RPS4X, ZNF562, PUS7,
TSC1, ITGB1BP1, PODXL, SHPRH, MRPL22, CD40, ZNF239, BUB1, ABHD18, ARMC8, CRYBG2, LIAS, ABCC5, MDM4, NHERF1, RBM25, CRCP, NGLY1, DHX40, EIF3G, NAPG, SLC39A3, FCF1, RPL7A, SMO,
THOC5, SSRP1, GCDH, RPL36A, YWHAH, RCC2, CLU, VAMP3, LASP1, PKM, ING2, ECHS1, WBP2, RHEBL1, EEF2, MRPL27, CYB5A, SLC25A14, PUS3, BOD1L1, SERBP1, G6PC3, MRPS31, CCNB2, RAB17,
ACTN1, PI4K2B, MLLT11, CENPQ, CDKN1A, KICS2, FOXN3, ZNF148, POLR3G, CNOT1, RPL11, OTUB1, GUCA1A, PCBP2, CEP63, AGPAT4, SRSF11, SEC13, B9D2, EMG1, NAT14, CHAC2, CTBP2, ZYX, CD81,
GNL2, DPPA2, ATIC, HSPA8, SRSF3, SKA2, RTKN2, AP3B1, TASP1, RBM33, ORC5, KRTCAP2, MAGT1, PRIM2, JAM2, SPRY4, ZNF836, VAT1, TAC3, HSP90AB3P, SRFBP1, TNFRSF21, PRPF6, SEH1L, INTS6,
PCNX1, GLYR1, MRPL24, EEF1E1, AASS, ENSA, PHB1, NDUFAF4, ISG20, RAB7A, MTMR9, TPRKB, RACK1, UBL5, TXNDC9, PRPF38B, PRDX6, SUGT1, RPL29, ZNF267, METTL26, RPL27A, TXN2, PRPF39, POGLUT1,
MYL9, PAFAH1B2, ZC3H13, AGPAT5, BLVRA, NTMT1, TTC39B, DMAC1, ATG4B, DPP3, ZNF3, RPL23A, LSR, GRPEL1, TNRC6A, HMG20A, PFDN4, DAZAP1, CPSF2, MGST3, DHCR7, AURKAIP1, MSN, OST4, SERGEF,
SHKBP1, SFXN4, DAD1, GSTP1, PAM16, AURKB, SIL1, ANKRD49, RPL18, BDP1, UQCC5, ZNF841, SLC35B4, SWT1, IGFBP6, YARS1, HSBP1, DDX3X, PMF1-BGLAP, THY1, XRCC6, HDGF, ATP5F1A, SSR3, SYNCRIP,
EHMT1, RPL23, NMD3, MRPL51, RINL, CENPN, EMC4, HMGA2, PSMD1, TUBB, COPS9, LACTB2, SHMT2, YWHAB, SDF4, ZNHIT3, MRPL28, RPS18, GPX4, ZNF280D, PMF1, TSLIG3A, NTHL1, CIAO1, STAU2,
SERPINE1, BLM, GNL3L, MAP1S, FBL, EFTUD2, H1-2, COX5B, EGLN2, GFPT2, ENO2, S100A10, RRM2B, FUS, SLC38A7, MRPS24, COX7C, SNRPB2, HCCS, TRIML2, SDC4, GMPPA, RABL3, CPSF1, ACAD9,
UBE2C, ZFYVE1, RPL27, MTIF3, ZNF600, ZNF880, ABRAXAS2, TPI1, FEN1, SNU13, FOXA3, RWDD4, SMIM29, NDUFS4, DTYMK, SEC61A1, RHBDD3, MAGOHB, PSMD2, ACIN1, SERPINH1, SLC29A1, MRPL17, FSCN3, IDH3A,
EMC6, ERLIN1, TRAK2, ARMC9, FKBP4, ODF2, HNRNPF, RIT1, FAM185A, SFT2D1, GNL3, AEN, CFAP263, SUMO2, DDX41, LSM6, THOC2, UBAC2, TRAPPC4, SORD, MLF2, BEX3, HUS1, MTFMT, RIOK1,
HYOU1, WDCP, UQCRB, SNRNP35, VPS35, LIN7C, SH3KBP1, GNG5B, CER1, PSAP, MAP4K1, EMC10, ATF4, COX7A2, ALDOA, ZFP36L2, GDI1, JARID2, SNAPC5, BBLN, ZNF493, ATP6V0D1, RPL13A, CTR9, MCM5,
BEX4, BABAM1, HJURP, MTF2, TRIM28, UQCR10, KIAA0586, CCDC127, TCEANC2, SEC63, MAP4K4, NEFM, RPS5, LSM4, RPS3, ZMYM3, LETM1, KIFC1, VPS37C, PDGFRA, ZFYVE27, MRPL18, EDEM2, ENO1, RPL21,
PEX11A, CHST4, MTREX, PDE6D, TOP2A, H2AC7, RTN4IP1, POMP, YBX1, CCT5, SLC16A10, DLST, PGK1, DNAJC4, GNPDA1, DNAJC7, CCDC150, NUDT2, BHLHE41, PLK2, CYB5R5, SARAF, CCT3

Gene set: PMC4944136-srep28995-s2.xls-NOBOX-gene NOBOX
Study: PMC4944136
